# 1-aminocyclopropane-1-carboxylate deaminase activity

Organism: Schizosaccharomyces pombe
Source: Gene Ontology annotations
Aspect: molecular function
Evidence codes: IEA electronic annotation

Catalysis of the reaction: 1-aminocyclopropane-1-carboxylate + H2O = 2-oxobutanate + NH4.

Genes annotated directly (1):
- SPOM_SPAC922.03 (1-aminocyclopropane-1-carboxylate deaminase): enables, IEA

Identifier: GO:0008660
Parent terms: is a deaminase activity
